# ZNF384

Organism: Homo sapiens
Source: Harmonizome dataset Pathway Commons Protein-Protein Interactions
Set type: interacting protein
Association: protein-protein associations from low-throughput or high-throughput protein-protein interaction data
Measurement: association by data aggregation

zinc finger protein 384. This gene encodes a C2H2-type zinc finger protein, which may function as a transcription factor. This gene also contains long CAG trinucleotide repeats that encode consecutive glutamine residues. The protein appears to bind and regulate the promoters of the extracellular matrix genes MMP1, MMP3, MMP7 and COL1A1. Studies in mouse suggest that nuclear matrix transcription factors (NP/NMP4) may be part of a general mechanical pathway that couples cell construction and function during extracellular matrix remodeling. Alternative splicing results in multiple transcript variants. Recurrent rearrangements of this gene with the Ewing's sarcoma gene, EWSR1 on chromosome 22, or with the TAF15 gene on chromosome 17, or with the TCF3 (E2A) gene on chromosome 19, have been observed in acute leukemia. A related pseudogene has been identified on chromosome 7. [provided by RefSeq, Apr 2011] (NCBI Entrez Gene Database, 171017)

Genes (19):
- CEBPE (CCAAT enhancer binding protein epsilon)
- EIF5A2 (eukaryotic translation initiation factor 5A2)
- HOXC9 (homeobox C9)
- KCTD17 (potassium channel tetramerization domain containing 17)
- MPP1 (MAGUK p55 scaffold protein 1)
- OPTN (optineurin)
- PALS2 (protein associated with LIN7 2, MAGUK p55 family member)
- PCBP1 (poly(rC) binding protein 1)
- SOX2 (SRY-box transcription factor 2)
- TAF15 (TATA-box binding protein associated factor 15)
- TBK1 (TANK binding kinase 1)
- UBC (ubiquitin C)
- VIM (vimentin)
- YWHAB (tyrosine 3-monooxygenase/tryptophan 5-monooxygenase activation protein beta)
- YWHAG (tyrosine 3-monooxygenase/tryptophan 5-monooxygenase activation protein gamma)
- YWHAH (tyrosine 3-monooxygenase/tryptophan 5-monooxygenase activation protein eta)
- YWHAQ (tyrosine 3-monooxygenase/tryptophan 5-monooxygenase activation protein theta)
- YWHAZ (tyrosine 3-monooxygenase/tryptophan 5-monooxygenase activation protein zeta)
- ZYX (zyxin)

Link: http://www.ncbi.nlm.nih.gov/gene/171017
